ribosomal large subunit biogenesis
Schizosaccharomyces pombe, Gene Ontology annotations

A cellular process that results in the biosynthesis of constituent macromolecules, assembly, and arrangement of constituent parts of a large ribosomal subunit; includes transport to the sites of protein synthesis.

Identifier: GO:0042273
Synonyms: ribosomal large subunit biogenesis and assembly
Parent terms: is a ribonucleoprotein complex biogenesis; part of ribosome biogenesis
Child terms with annotated genes: ribosomal large subunit assembly (53); maturation of LSU-rRNA (32)
Aspect: biological process
Evidence codes: IBA biological aspect of ancestor; IDA direct assay; IEA electronic annotation; IMP mutant phenotype; IPI physical interaction; ISO sequence orthology; ISS sequence or structural similarity

Genes annotated directly (10):
- sda1 (SDA1 family protein): involved in, IEA; IBA
- wdr74 (ribosome biogenesis protein wdr74): involved in, IEA; IBA
- rrs1 (ribosome biogenesis protein Rrs1): involved in, IMP PMID:26122634; IBA
- rei1 (ribosome biogenesis protein): involved in, IBA; IEA
- ytm1 (ribosome biogenesis protein Ytm1): involved in, IBA; IEA
- ani1 (FKBP-type peptidyl-prolyl cis-trans isomerase): involved in, IDA PMID:36423630
- ebp2 (rRNA processing protein Ebp2): involved in, IPI with rrs1 PMID:26122634; IBA
- rpf2 (Brix domain-containing protein Rpf2): involved in, IPI with rrs1 PMID:26122634
- mrt4 (mRNA turnover and ribosome assembly protein Mrt4): involved in, IBA; IEA
- lto1 (ribosome biogenesis protein Lto1): involved in, ISS; ISO PMID:26182403

Genes annotated directly: involved in, IBA (13):
rrp1402, nip7, rrp14, noc201, SPOM_SPBC56F2.07C, rpl14, rlp24, syo2, rpl35A01, nog1, noc202, rpl35A02, nop16

Genes annotated directly: involved in, ISO (7):
- alb1 (ribosome biogenesis protein Alb1)
- arx1 (ribosomal export complex protein Arx1)
- loc1 (pre-ribosomal protein Loc1)
- puf6 (Puf family RNA-binding protein Puf6)
- rli1 (Fe-sulfur ATPase Rli1)
- SPOM_SPCC306.07C (U3 snoRNP-associated Cic1/Utp30 family protein)
- tif471 (translation initiation factor eIF4G)

Genes annotated directly: involved in, IEA (6):
- erb1 (WD repeat/BOP1NT protein)
- grn1 (GTPase Grn1)
- mak16 (nuclear HMG-like acidic protein Mak16)
- ppp1 (pescadillo-family ribosome biogenesis protein)
- rix7 (AAA family ATPase Rix7)
- tif6 (translation initiation factor-like ribosome biogenesis protein)

Further genes annotated to more specific terms (60):
acl4, bcd1, brx1, dbp10, dhm1, dhp1, din1, grc3, has1, hit1, hpm1, las1, llp1, mam33, mdn1, mrh5, mrm1, mrm2, mrm202, mtg1, mtg2, nop12, nop2, nop52, nsa2,
rlp7, rpf1, rpl1201, rpl1202, rpl2501, rpl2502, rpl35, rpl3702, rpl3703, rpl501, rpl502, rpl8, rrb1, rrg9, rrp15, rrp16, rsa1, rsa3, rsa4, skb15, spb1, spb4, SPOM_SPAC1B9.03C, SPOM_SPAC3F10.16C, SPOM_SPAC8F11.04,
SPOM_SPBC15D4.11C, SPOM_SPBC17A3.06, SPOM_SPCC1827.05C, SPOM_SPCC63.06, sqt1, trm112, trm401, trm402, tsr2, urb1
